Organism: Rattus norvegicus
Source: Alliance of Genome Resources disease annotations
Further genes annotated only to more specific terms: 751
Evidence codes: IDA direct assay; IEA electronic annotation; IEP expression pattern; IMP mutant phenotype

Associated genes (45):
- Acaca (acetyl-CoA carboxylase alpha): implicated via orthology, IEA based on pod-2 (Cel)
- Prkcd (protein kinase C, delta): marker, IEP PMID:9458880
- Tubg1 (tubulin, gamma 1): implicated via orthology, IEA based on TUBG1 (Hsa)
- Elane (elastase, neutrophil expressed): implicated, IMP PMID:7858993
- Ap1g1 (adaptor related protein complex 1 subunit gamma 1): implicated via orthology, IEA based on AP1G1 (Hsa)
- Cyp2c12 (cytochrome P450, family 2, subfamily c, polypeptide 12): implicated via orthology, IEA based on CYP2C8 (Hsa)
- Cyp2c7 (cytochrome P450, family 2, subfamily c, polypeptide 7): implicated via orthology, IEA based on CYP2C8 (Hsa)
- Afg2b (AAA ATPase AFG2B): implicated via orthology, IEA based on AFG2B (Hsa)
- Nmt2 (N-myristoyltransferase 2): implicated via orthology, IEA based on nmt-1 (Cel)
- Havcr1 (hepatitis A virus cellular receptor 1): marker, IEP PMID:22937747
- Atp2a2 (ATPase sarcoplasmic/endoplasmic reticulum Ca2+ transporting 2): implicated via orthology, IEA based on ATP2A2 (Hsa)
- Itgam (integrin subunit alpha M): marker, IEP PMID:19105227; IEP PMID:26315464
- Slc26a2 (solute carrier family 26 member 2): implicated via orthology, IEA based on SLC26A2 (Hsa)
- Fasn (fatty acid synthase): implicated via orthology, IEA based on fasn-1 (Cel)
- Mb (myoglobin): marker, IEP PMID:19823114
- Ptn (pleiotrophin): marker, IEP PMID:15160487
- Adra2a (adrenoceptor alpha 2A): marker, IEP PMID:21871540
- Hmgcr (3-hydroxy-3-methylglutaryl-CoA reductase): implicated via orthology, IEA based on HMGCR (Hsa)
- Alas1 (5'-aminolevulinate synthase 1): marker, IEP PMID:16846079
- Ngf (nerve growth factor): implicated, IMP PMID:26653267
- Ampd3 (adenosine monophosphate deaminase 3): implicated via orthology, IEA based on AMPD3 (Hsa)
- Itga7 (integrin subunit alpha 7): implicated via orthology, IEA based on ITGA7 (Hsa)
- Cyp2c13 (cytochrome P450, family 2, subfamily c, polypeptide 13): implicated via orthology, IEA based on CYP2C8 (Hsa)
- Nmt1 (N-myristoyltransferase 1): implicated via orthology, IEA based on nmt-1 (Cel)
- Clu (clusterin): implicated via orthology, IEA based on CLU (Hsa)
- Lpl (lipoprotein lipase): implicated via orthology, IEA based on LPL (Hsa)
- Tnr (tenascin R): implicated via orthology, IEA based on TNR (Hsa)
- Cpt2 (carnitine palmitoyltransferase 2): implicated via orthology, IEA based on CPT2 (Hsa)
- Cyp2c6 (cytochrome P450, family 2, subfamily C, polypeptide 6): implicated via orthology, IEA based on CYP2C8 (Hsa)
- Cyp2c66 (cytochrome P450, family 2, subfamily c, polypeptide 66): implicated via orthology, IEA based on CYP2C8 (Hsa)
- Ctsb (cathepsin B): marker, IEP PMID:11788364
- Slc16a1 (solute carrier family 16 member 1): implicated via orthology, IEA based on SLC16A1 (Hsa)
- Myog (myogenin): marker, IEP PMID:15738284
- Xdh (xanthine dehydrogenase): marker, IEP PMID:9789800
- Myod1 (myogenic differentiation 1): implicated, IDA PMID:19754672
- Acacb (acetyl-CoA carboxylase beta): implicated via orthology, IEA based on pod-2 (Cel)
- Hmox1 (heme oxygenase 1): marker, IEP PMID:21726176
- Serping1 (serpin family G member 1): implicated via orthology, IEA based on SERPING1 (Hsa)
- Obscn (obscurin, cytoskeletal calmodulin and titin-interacting RhoGEF): implicated via orthology, IEA based on OBSCN (Hsa)
- Il10ra (interleukin 10 receptor subunit alpha): implicated, IMP PMID:28628078
- Cyp2c79 (cytochrome P450, family 2, subfamily c, polypeptide 79): implicated via orthology, IEA based on CYP2C8 (Hsa)
- Il10 (interleukin 10): implicated, IMP PMID:28628078
- Casq1 (calsequestrin 1): implicated via orthology, IEA based on CASQ1 (Hsa)
- Col3a1 (collagen type III alpha 1 chain): marker, IEP PMID:26097527
- Col1a1 (collagen type I alpha 1 chain): marker, IEP PMID:26097527

Disease: muscular disease
A musculoskeletal system disease that affects the muscles.
Identifier: DOID:0080000
Synonyms: muscle disorder; muscle disorders; muscular diseases
Parent terms: is a musculoskeletal system disease; is a neuromuscular disease
Child terms with annotated genes: Gamstorp-Wohlfart syndrome (4); Chanarin-Dorfman syndrome (6); glycogen storage disease X (1); very long chain acyl-CoA dehydrogenase deficiency (2); Carey-Fineman-Ziter syndrome (2); Marinesco-Sjogren syndrome (1); Ehlers-Danlos syndrome kyphoscoliotic type 2 (1); arthrogryposis multiplex congenita (59); Uruguay faciocardiomusculoskeletal syndrome (1); familial periodic paralysis (8); diaphragm disease (57); systemic primary carnitine deficiency disease (1); myofascial pain syndrome (3); myotonic disease (28); fibromyalgia (25); muscle tissue disease (607); chronic fatigue syndrome (14); Rhabdomyolysis (6); Muscle Rigidity (8); Mitochondrial DNA Depletion Syndrome, Myopathic Form (1); Myalgia (2); Musculoskeletal Pain (2); Muscle Weakness (13); Craniomandibular Disorders (2); Contracture (28); Muscle Spasticity (22); tendinitis (5)
